Organism: Homo sapiens
Source: MSigDB 2026.2.Hs, GO molecular function

Members (364):
ACP1 ACP2 ACP3 ACP4 ACP5 ACP6 ACP7 ADPRM ALPG ALPI ALPL ALPP ANGEL1 ANGEL2 APEX1 APEX2 APTX ATP1A1 ATP1A2 BCKDK BDKRB2 BPNT1 BPNT2 CA3 CAMK2G
CCL5 CCR1 CCR5 CDC14A CDC14B CDC14C CDC25A CDC25B CDC25C CDKN3 CHRM1 CHRM3 CHRM5 CNP CPPED1 CTDNEP1 CTDP1 CTDSP1 CTDSP2 CTDSPL CTDSPL2 DCPH1 DLG1 DUSP1 DUSP10
DUSP11 DUSP12 DUSP13A DUSP13B DUSP14 DUSP15 DUSP16 DUSP18 DUSP19 DUSP2 DUSP21 DUSP22 DUSP23 DUSP26 DUSP28 DUSP29 DUSP3 DUSP4 DUSP5 DUSP6 DUSP7 DUSP8 DUSP9 DXO EDNRA
ENOPH1 ENPP1 ENPP2 ENPP3 ENPP6 ENPP7 EPHX2 EPM2A EYA1 EYA2 EYA3 EYA4 F2RL2 FAN1 FBP1 FBP2 FICD FIG4 G6PC1 G6PC2 G6PC3 GDE1 GDPD1 GDPD2 GDPD3
GDPD4 GDPD5 GPCPD1 GPLD1 HDDC2 HDDC3 HDHD2 HTT ILKAP IMPA1 IMPA2 INPP1 INPP4A INPP4B INPP5A INPP5B INPP5D INPP5E INPP5F INPP5J INPP5K INPPL1 LCK LHPP LPIN1
LPIN2 LPIN3 MDP1 MINPP1 MPPE1 MPPED1 MPPED2 MTM1 MTMR1 MTMR14 MTMR2 MTMR3 MTMR4 MTMR6 MTMR7 MTMR8 MYH3 MYH6 MYH8 NANP NAPEPLD NOCT NOTUM NT5C NT5C1A
NT5C1B NT5C2 NT5C3A NT5C3B NT5DC1 NT5DC2 NT5DC3 NT5DC4 NT5E NT5M OCRL PALD1 PANK4 PDE10A PDE11A PDE1A PDE1B PDE1C PDE2A PDE3A PDE3B PDE4A PDE4B PDE4C PDE4D
PDE5A PDE6A PDE6B PDE6C PDE6G PDE6H PDE7A PDE7B PDE8A PDE8B PDE9A PDIA3 PDP1 PDP2 PDXP PFKFB1 PFKFB2 PFKFB3 PFKFB4 PGAM5 PGP PHLPP1 PHLPP2 PHOSPHO1 PHOSPHO2
PHPT1 PIKFYVE PIP4P1 PIP4P2 PLCB1 PLCB2 PLCB3 PLCB4 PLCD1 PLCD3 PLCD4 PLCE1 PLCG1 PLCG2 PLCH1 PLCH2 PLCL1 PLCL2 PLCXD1 PLCXD2 PLCXD3 PLCZ1 PLD1 PLD2 PLD6
PLPP1 PLPP2 PLPP3 PLPP4 PLPP5 PLPP6 PLPP7 PLPPR1 PLPPR2 PLPPR3 PLPPR4 PLPPR5 PNKP PON1 PON3 PP2D1 PPA1 PPA2 PPEF1 PPEF2 PPM1A PPM1B PPM1D PPM1E PPM1F
PPM1G PPM1H PPM1J PPM1K PPM1L PPM1M PPM1N PPP1CA PPP1CB PPP1CC PPP1R3B PPP1R3C PPP1R3D PPP1R3E PPP2CA PPP2CB PPP2R1A PPP2R2A PPP3CA PPP3CB PPP3CC PPP3R1 PPP4C PPP4R1 PPP5C
PPP6C PPTC7 PRUNE1 PSPH PTEN PTK2 PTP4A1 PTP4A2 PTP4A3 PTPA PTPDC1 PTPMT1 PTPN1 PTPN11 PTPN12 PTPN13 PTPN14 PTPN18 PTPN2 PTPN21 PTPN22 PTPN23 PTPN3 PTPN4 PTPN5
PTPN6 PTPN7 PTPN9 PTPRA PTPRB PTPRC PTPRD PTPRE PTPRF PTPRG PTPRH PTPRJ PTPRK PTPRM PTPRN2 PTPRO PTPRQ PTPRR PTPRS PTPRT PTPRU PTPRZ1 PUDP PXYLP1 RIPK1
RNGTT RPAP2 SACM1L SAMHD1 SBF1 SGMS1 SGMS2 SGPP1 SGPP2 SMPD1 SMPD2 SMPD3 SMPD4 SMPDL3A SMPDL3B SSH1 SSH2 SSH3 SSU72 SSU72L1 SSU72L2 SSU72L3 SSU72L4 SSU72L5 SSU72L6
STYXL2 SYNJ1 SYNJ2 TAB1 TDP1 TDP2 THNSL2 TIGAR TIMM50 TNS2 TPTE TPTE2 UBASH3B UBLCP1

Set: GOMF_PHOSPHORIC_ESTER_HYDROLASE_ACTIVITY
phosphoric ester hydrolase activity
Exact source: GO:0042578
